# microarray, dataset: 7e27b0bc1348c52b7cf58f67dfb9b035

Organism: Homo sapiens
Source: Enrichr library Enrichr Users Contributed Lists 2020
Set type: gene lists contributed by users
Resource: https://maayanlab.cloud/Enrichr

Genes (628):
AADAT, AARS2, ABCA12, ABCF1, ABR, ACAD10, ACADS, ACADSB, ACAP3, ACBD4, ACBD7, ACSF3, ACTN1, ADA, ADAM10, ADAM9, ADIPOR2, AGTRAP, AHCTF1, AHNAK, AKAP13, ALCAM, ALDH3B2, AMDHD2, ANGEL1,
ANK3, ANKRD29, ANKRD33, ANKRD34B, ANTXR2, ANXA9, AP1M2, AP2A1, APLP1, APOF, APOL1, APOL2, APOL3, APOL4, APOLD1, ARF3, ARHGAP19, ARHGAP28, ARL13A, ARL2, ARRB1, ASB7, ASL, ATF7IP, ATG4D,
ATG9A, ATL3, ATP13A1, ATP13A3, ATP1A1, ATP6V0A1, ATP6V0C, B3GAT3, BBX, BIK, BNIPL, BRWD1, BSN, BUB3, C1QTNF1, CABLES2, CAMK1, CAMKV, CAMLG, CAMTA1, CAPN13, CAPRIN2, CBL, CBX5, CCDC152,
CCDC18, CCDC83, CCDC92, CCNE2, CCNJL, CCR8, CD24, CDC20, CDC42EP5, CDK5RAP3, CDK6, CDKN2D, CEL, CENPA, CENPL, CENPP, CEP63, CGN, CGNL1, CHFR, CHRNB2, CIAO1, CIB1, CKAP2, CKLF,
CKMT1A, CKMT1B, CLCC1, CLDN12, CLDND1, CLDND2, CLEC7A, CMBL, CMTM4, CNOT12, COL6A1, COMMD7, COPZ1, CORO7, CPD, CPSF4, CREB5, CRISPLD2, CRY1, CRYAB, CSMD1, CSTB, CTAGE1, CTAGE15, CTAGE4,
CTAGE6, CTAGE8, CTAGE9, CTDSP1, CTSA, CTSH, CXCL12, CXCL16, CYB5R3, CYP4F11, CYP4F12, CYP4F2, CYP4V2, DAPK2, DCUN1D3, DDA1, DDR1, DEAF1, DEDD, DGAT2, DHRSX, DHX33, DICER1, DIO2, DLL3,
DLX1, DNAJB4, DNALI1, DNASE1, DNASE1L1, DPYSL5, DSC2, DSEL, DTNA, DUS1L, DUSP16, DUSP8, DYNLRB1, DYRK1B, E2F1, EDN1, EFHC2, EFNA1, EFNA5, EHD1, EHF, EIF3J, EIF4EBP2, ELOVL4, ENC1,
ENOX1, ENPP5, EPHA1, EPN1, ERBB2, EVI5L, EXTL2, FAM107B, FANCB, FBLN5, FBXL16, FBXO5, FBXW4, FBXW5, FGF13, FGF7, FIBP, FKBP4, FLOT2, FNBP1, FOXM1, FOXP3, FRMD8, FRMD8P1, FSD1,
FYCO1, FZD4, GABRP, GALK2, GBP1, GBP2, GBP3, GCNT1, GEM, GGA2, GGH, GIMAP8, GMPR2, GNA11, GNAT2, GNG7, GNPAT, GNS, GOT1, GOT2, GPR160, GRAMD1A, GSTA1, GSTA2, GSTA3,
GSTA5, GSTZ1, GTF2H4, GZMM, HAGHL, HBEGF, HEPACAM, HIC1, HIF1A, HIPK3, HJURP, HLA-DMA, HLCS, HMGB2, HMGCS2, HNRNPA0, HOXA9, HOXB13, HOXB5, HOXC4, HS6ST2, HSD17B1, HSD17B10, HSD17B6, HSPA1L,
HSPB1, HYOU1, IFITM2, IFITM3, IGSF3, IKBIP, IL11RA, IL17RB, IL3RA, IMMP2L, INF2, INPP5A, INTS12, IRF6, IRX3, ISG20L2, ITGA5, ITSN1, JAG1, JOSD1, JUN, KCNQ2, KCTD5, KIF11, KIF7,
KLHDC3, KLHL24, KLK1, KREMEN1, KREMEN2, KRT18, KRT19, KRT80, LAMA3, LAMC1, LAMP1, LBP, LBR, LGALS3BP, LGI2, LHX2, LIMA1, LIPA, LMBRD1, LMX1A, LPCAT3, LRFN2, LRG1, LRP3, LRP8,
LRRC32, LRRC7, LRRC8A, LSM12, LUZP1, LYPLA2, LYRM7, MANBA, MAP1S, MAP2K4, MAP3K8, MAPK12, MAPRE3, MARCKSL1, MARVELD2, MATN2, MCCC2, MDC1, MED16, MED24, MEFV, MESP1, MIA2, MIR137, MKI67,
MLEC, MMGT1, MMP24, MND1, MRPL35, MRPL49, MSMB, MSTN, MTUS1, MUC21, MYD88, MYH10, MYH7, MYO1D, MYPOP, NADK, NAMPT, NARF, NDUFAF3, NDUFB4, NEB, NEU4, NFKBIE, NFYA, NIPA2,
NMU, NOLC1, NPC1, NR1H2, NR5A1, NRAS, NRCAM, NSF, NSMCE2, NUDT18, NUDT19, NUF2, NUP54, NXN, NXPH4, OAT, OCA2, OCRL, ODC1, ODF2L, OGFR, OGFRL1, OPRD1, OPRL1, OR10T2,
OR3A1, ORAI3, PAK4, PANX2, PAPSS2, PCDH11X, PCDH11Y, PCDH8, PCDHB2, PCDHB5, PCTP, PCYOX1, PEX11A, PEX19, PGM2, PHF2, PIGY, PIK3C2B, PIK3CB, PIM3, PIP4K2C, PITPNB, PITPNC1, PLAGL2, PLEKHB1,
PLXNA3, PLXNB1, PMM1, PMS2, PNMA2, PODXL, POLDIP2, POU6F2, PPM1E, PPM1H, PPP1R12C, PPP3CB, PRELID1, PROM2, PRR11, PRRT2, PRSS8, PRUNE2, PSIP1, PSMC3IP, PSRC1, PTMA, PTMS, PTP4A2, PTTG1,
PTTG2, PTTG3P, RAB11FIP5, RAB25, RAB37, RAB40C, RAC2, RAET1E, RAET1G, RAET1L, RAF1, RAI14, RAP2C, RBBP5, RBM47, RBMY1A1, RBMY1B, RBMY1C, RBMY1D, RBMY1E, RBMY1F, RBMY1J, RDX, RELL1, RFXAP,
RHOU, RIPPLY2, RNF10, RNF11, RNF183, RNF38, RNF4, ROGDI, RPL10L, RPS26, RPS26P11, RPS6KB2, RRAGB, RTN2, RUNDC3A, SASS6, SBF1, SBK1, SCAMP3, SCML2, SDHD, SEMA4B, SEMA6A, SENP5, SERHL,
SERHL2, SGPL1, SH3BGR, SH3GL1, SHANK3, SIVA1, SKA2, SKP1, SLBP, SLC22A10, SLC22A25, SLC22A5, SLC22A9, SLC25A11, SLC25A16, SLC25A26, SLC25A44, SLC26A11, SLC29A4, SLC2A12, SLC33A2, SLC35B4, SLC37A1, SLC39A1, SLC41A1,
SLC6A7, SLC7A8, SMAGP, SMARCD1, SMC4, SNX1, SORBS3, SPATA2, SPATS2L, SPHK2, SPIN4, SPINK8, SPINT1, SPNS1, SPOP, SPRED1, SQSTM1, SRD5A1, SRGAP1, SRPRB, STAP2, STARD7, STAT1, STIL, STRADB,
STX6, SUMO3, SUPT5H, SYNE2, SYNGR4, SYT15, SYT15B, SYT7, SYTL2, SYTL4, TADA3, TAP2, TAPBP, TAX1BP3, TBC1D17, TBX10, TBXAS1, TCEANC, TDH, TEKTL1, TEX13B, TGIF1, TGOLN2, TIMM22, TIPE1,
TLE1, TLX2, TM4SF19, TM7SF2, TMED4, TMEM109, TMEM127, TMEM134, TMEM141, TMEM143, TMEM150A, TMEM167A, TMEM177, TMEM218, TMEM54, TMEM63A, TMSB10, TMSB4X, TMX1, TNNI3, TOLLIP, TP53INP1, TP53INP2, TPK1, TRAF5,
TRIM27, TRIM28, TRMT5, TRPM4, TRRAP, TSPAN14, TSPAN7, TSPAN9, TSPYL2, TTC32, TTC5, TTLL12, TTYH3, TUB, TUBB3, TYMS, UBAC1, UBAC2, UBE2G2, UBE2Z, UGT2B10, UGT2B11, UGT2B15, UGT2B17, UGT2B28,
UGT2B4, UGT2B7, ULK2, USF2, VAPA, VARS2, VIM, VOPP1, VWF, WFDC11, XRCC5, YRDC, ZBTB20, ZBTB34, ZBTB45, ZBTB47, ZC3H12A, ZCCHC24, ZDHHC1, ZDHHC24, ZKSCAN5, ZNF365, ZNF496, ZNF518A, ZNF689,
ZSWIM4, ZWILCH, ZYX
